Relations of Homo sapiens SLC22A14 in curated interaction databases, through Pathway Commons

SLC22A14 interacts with MS4A3 (IntAct/BioGRID) [PMID 32296183]; PTH1R (BioGRID) [PMID 33961781]; SSR3 (IntAct/BioGRID) [PMID 30021884].